fatty acid beta-oxidation using acyl-CoA oxidase
Caenorhabditis elegans, Gene Ontology annotations

A fatty acid beta-oxidation pathway in which the initial step, which converts an acyl-CoA to a trans-2-enoyl-CoA, is catalyzed by acyl-CoA oxidase; the electrons removed by oxidation pass directly to oxygen and produce hydrogen peroxide, which is cleaved by peroxisomal catalases. Fatty acid beta-oxidation begins with the addition of coenzyme A to a fatty acid, and ends when only two or three carbons remain (as acetyl-CoA or propionyl-CoA respectively).

Identifier: GO:0033540
Parent terms: is a fatty acid beta-oxidation
Aspect: biological process
Evidence codes: IBA biological aspect of ancestor; IDA direct assay; IEA electronic annotation

Genes annotated directly (7):
- acox-1.1 (Acyl-coenzyme A oxidase acox-1.1): involved in, IDA PMID:25775534; IDA PMID:27551084; IDA PMID:29863473; IBA; 1 more
- acox-1.2 (Acyl-coenzyme A oxidase acox-1.2): involved in, IDA PMID:27551084; IBA; IEA
- acox-1.3 (Acyl-coenzyme A oxidase acox-1.3): involved in, IBA; IEA
- acox-1.4 (Acyl-coenzyme A oxidase acox-1.4): involved in, IBA; IEA
- acox-1.5 (putative acyl-coenzyme A oxidase acox-1.5): involved in, IEA; IBA
- acox-1.6 (Acyl-coenzyme A oxidase): involved in, IBA
- acox-3 (Acyl-coenzyme A oxidase acox-3): involved in, IEA; IBA
